mitotic actomyosin contractile ring, distal actin filament layer
Nakaseomyces glabratus CBS 138, Gene Ontology annotations

The region of the mitotic actomyosin ring containing actin filaments and cross linkers, myosin motors, and connections to the plasma membrane through the intermediate layer. It is further from the plasma membrane than the intermediate layer which it is adjacent to.

Identifier: GO:0120106
Synonyms: actomyosin contractile ring, distal actin filament layer
Parent terms: is a cellular anatomical structure; part of mitotic actomyosin contractile ring
Aspect: cellular component
Evidence codes: IEA electronic annotation

Genes annotated directly: located in, IEA (5):
CAGL0B02035g, BMH1(B), CAGL0J00693g, ACT1, CAGL0G10065g
